ARID5B (AT-rich interaction domain 5B)
Homo sapiens, RegNetwork

Targets (279):
CABCOCO1 SNORD74 ABR ATP5MK WWC2 DNM1 APPL2 RAB27A CASK TCEANC2 CCDC138 ZFHX3 BTBD17 CLCNKB MIR4781 PRKCE C7orf33 CHRM4 RPS11 FAM78A HHEX H3-3B SCMH1 CYP2R1 CKB
LINC01761 MIR92B SERTAD4-AS1 LRP1 F9 CDH23 RNF19B FLJ12825 RANBP3L ACSS3 TLE2 ITGB1BP2 LINC01625 PCDHGB2 GRM8 XKR8 ARHGEF25 SNORD44 SNORD79 ANAPC11 GID4 DHRS13 MIR190A CDC37L1 MAP3K14-AS1
UNC45A ANKRD13C MIR140 PTDSS1 MIR4258 CHST4 LOC100289511 DLG3 DNAJC5B AAMDC DMPK BUB1B ELOB IRS4 SNORD33 LTAP1 SMURF2 SETD1A MAP2K6 SNORD75 MIR3131 PRDM13 MIR548AD SNORD35A LINC00674
IHH MIR644A THRA MIR4466 NLGN3 FERRY3 CNN1 MIR615 DNLZ GALNT5 ABITRAM LHX9 SNORD76 AGPAT1 ERI3 C12orf43 H2BC21 MIR4738 NUP188 AKAP8L GATA3-AS1 PPP1R14B LUM DLL1 DISC2
USF2 RPL7 CPB2-AS1 MCAM PITX2 RASA1 MIR943 SNORD78 WDR13 SHISA6 SYCP1 REPS2 ABTB1 NELFB PSMC5 C17orf107 MIR2052 MIR485 RPPH1 SLC45A3 KRT84 DHRS11 ZEB2 NMS OAZ3
IL6R RND2 DAPL1 TAF6 GAS5 PDE6A CCDC121 DPH2 LOC145845 TBCC MIR4453HG SEMA3A ITPRID1 RAD51B CLDN17 PRIMA1 PIERCE1 REP15 SNORD34 STPG3 CISD1 MIR154 ATP8B3 ARHGEF19 TUBGCP2
CHM GPALPP1 JMJD6 MIR10B PCNX3 HOXC5 SUFU ZNF503 MIR1178 GP1BA MCEE RNF133 YWHAQ TEX41 ENOX2 LOC643542 DCUN1D5 INHBA-AS1 LOC100506368 NNAT MIR1909 MAPKAPK3 LINC00330 NMT1 ANGPT1
PRKCH PRPF6 RFC1 FAM24B HARS1 LAMB2P1 SMUG1 MIR1538 NTRK3 CREBL2 CYB5R1 PHLPP1 RNF167 LRRN1 CKS1B CREB3L3 SNORD32A PLA2G3 MIR323B MIR496 ROBO1 ASIC1 HOXA3 FTMT ABI1
TBX22 H2AC21 KCNA1 RIMS4 ACTRT3 ETV3L ARX MIR4453 NRAV CXCL16 SKP2 LY6G6D MPP3 MIR4639 IGSF22 ATP1A1 SCARNA11 OR4C3 SMAD7 ZNF503-AS2 FAM24B-CUZD1 HAPLN1 ACVR1B MEF2D AKR1B1
CIRBP-AS1 RTN4RL1 SWT1 ITIH1 SORBS2 SUMO2 ERLIN1 PORCN SLC8A1 RAB30-DT CHCHD7 ARHGAP26 MIR1245B NTNG1 ESCO2 POU6F2-AS1 TIPARP-AS1 CNIH2 SPATC1 RPS4X SNORD77 PCDHGB5 PCAT6 ING3 CYP4F12
TSC22D3 MYOD1 MIR138-1 ATF4 TMEM161B-DT SIX3 KLF14 TMEM38B MAP2K4 DBNDD1 EHD3 MIR1537 FCRL6 GJD2 AAK1 APBB3 DUSP10 POLR1G NOP9 MIR4297 SPACA5B SCARF1 PRDX6 PPME1 RNF150
RCOR1 RPS26 GSX2 SEMA5B
